Organism: Homo sapiens
Source: Harmonizome dataset TargetScan Predicted Conserved microRNA Targets
Set type: microRNA
Association: target gene-microRNA associations predicted using conserved miRNA seed sequences
Measurement: association by computational motif search

Genes (495):
LRP2BP, FNDC5, FOXP2, LMTK3, DOK4, LYRM1, AMN1, NIPBL, GRIP1, POGK, STK3, GLRA2, GFRA1, TASOR2, KDM2A, NR4A2, DEDD, USP25, RBM3, SOST, SOX14, TMEM243, PCDH19, MINK1, USP2,
RETNLB, UBE2O, EIF4G3, CCDC178, MRC1, C1QTNF7, TAOK2, ELAVL3, QRICH1, KICS2, BTG2, ZNF654, AGO1, LANCL3, C1orf105, TGFB3, TIAL1, PHLPP1, TAF5, AHDC1, LRIT3, AP2B1, DNAJC13, DPF1, PNRC2,
MEF2D, GPR4, GFAP, RGL1, MAP3K2, FZD10, UFSP2, GFPT2, YY1, CREB1, GPR161, EGR3, CDH2, QSER1, ENPP4, PDPN, QKI, SEMA6A, STEAP2, MASP1, ZCCHC24, RPS29, TSPOAP1, PICALM, ARFGEF1,
ADO, SWAP70, SETBP1, LEF1, FOXN3, LRRC4C, SLC22A17, EDEM3, C16orf82, POU4F1, BACH2, GRHL2, SOX6, STK40, RPS27A, EIF2A, RASGRP1, SOX13, VANGL2, PLA2R1, CCDC152, ACAN, ZNF521, SORCS3, NAA50,
SOCS2, KHDRBS2, TBXT, MBD2, HIPK2, CDKL2, ZC2HC1A, NFIC, TXNDC5, FMR1, MBD6, ADRA2A, TRA2B, NLK, LMAN1, TRAPPC3, MLLT11, ASB4, MTPN, QTRT2, TP53INP1, ZNF706, SULT4A1, HINT1, KIF26B,
HOXA13, N4BP2, RAB2A, PARP11, SLC25A26, TVP23C, CNOT2, PMEPA1, CCNYL1, TPRG1L, TNRC6B, CNOT4, SPIN1, SMARCA5, SUMF2, TXLNG, ADAMTSL3, RAB6A, LRRC66, VKORC1L1, KCTD1, SPMIP4, ZNF319, SOX9, TOB1,
RECK, ASB1, ACTR3, ARID4A, FBXO21, TNRC6C, RCL1, DCUN1D2, EMILIN1, MYCBP, NRXN3, CCR1, ARHGAP26, ADGRL1, RAD21, TSHZ1, LARP1, BEGAIN, CENPL, SIK1, RFX7, CD36, ROBO2, ABHD11, ZNF24,
PPP2R5E, HUNK, CYP26B1, NHLH2, ABCG8, HCN4, VIRMA, METAP2, RAB41, FLRT2, RBMS1, CD40LG, C2orf69, NPNT, AIFM2, MBTPS2, MAP2, PIK3R3, ATP1B4, EIF4EBP2, ARK2N, ERG, PRUNE2, AGBL4, ARID5A,
DYNLT5, ATRNL1, PHF14, VTCN1, RBM15B, MYEF2, POGZ, RANBP10, GPR137C, LIN28B, LRRFIP2, LATS1, GTF3C3, GIGYF1, RPL36A, TRIM24, FOXD2, GRIK2, SETD1B, MYH10, TRABD2B, NDFIP2, DLG2, LRRC4, ILRUN,
SPRY1, TOMM70, HDGF, MXI1, DUSP7, ZNF146, MBNL1, SASH1, GATAD2B, STRN3, DHX40, EML4, CAPRIN1, TNRC6A, RORB, POGLUT1, MACROD2, TMEM132C, SHROOM3, PPARA, ATP1A2, SLC37A1, EIF4B, NRXN1, IL36RN,
CALHM5, RAPGEF2, VTI1A, DUS2, TBC1D22B, TMEM248, KCNC4, ZBTB18, PPFIA2, CNOT8, ALDH7A1, SPARCL1, LAPTM4A, FN1, PURA, LUC7L3, CLDN22, GARIN2, TRAPPC8, MTCL3, SKP1, LDLRAD2, ASH1L, FOXJ3, MYO19,
ZNF652, CLTC, SMARCE1, EYA4, RAPGEF6, TMBIM6, SBNO1, SLC35E1, CDKN1C, NPR3, VAV3, CAMSAP1, SDK1, GANC, ISL1, COPS2, KLHL18, CABP4, MAFG, SPTLC3, ENPP1, SEMA3F, PGAP1, HAPSTR1, VAT1L,
ERBB4, PCDH10, SYT11, KIF26A, FLG2, EIF4H, SOX4, AGMO, ARFRP1, LRRC8A, TNC, ADAMTS17, SLC30A4, FMN1, GK5, IGF2BP3, SP8, MAPK1IP1L, PRKD1, MN1, CADM4, CPSF6, GAS2L2, IRF2BP2, MARCHF3,
DDX3Y, NSG2, SLC26A4, KCNE3, ZNF280C, TMEM260, MGAT4A, MMP2, FAM117A, MTAP, IPMK, EMILIN2, CA8, REV3L, RPRD2, SPTBN4, MIER1, CACNA1B, PHACTR2, SYNPO2, XYLT1, PLEKHH2, THSD4, SPTLC2, CDK14,
PPP2R2A, PSMA5, ERMN, BTG1, CLMN, FGF13, ST8SIA3, PAX8, DUSP19, PRTG, TMEM170B, RNF166, RYBP, DDX3X, TMEM196, UBR1, TUB, SYNJ2, KLF9, BUB3, FXN, SRSF1, CALML4, SH3D19, TMX1,
SHROOM4, TENM4, ELMOD2, KIAA0825, PTPRS, THOC5, IQSEC2, NEUROD2, PHF21A, PRELP, RBM19, GPAM, DYRK1B, PGM3, MAP4K4, SRF, ATRX, LRCH4, CEP350, ZBTB7A, PPM1F, DLG3, CCDC140, NKX3-1, FRMPD4,
MICOS10, PHAF1, CACNA1E, FREM2, ADAMTS15, KLF3, IRS2, CCSER1, SEZ6L, PLEKHA6, SH3GLB1, ONECUT2, CDH1, CCM2L, ELL2, TNPO1, CREBRF, CALCRL, SAMTOR, ATP2B4, BACH1, MFAP3L, NFAT5, RAPH1, ARHGEF17,
CCSER2, ATP2B2, SLC25A53, DNAJC6, SPRY3, RBBP4, MSRB3, NFIB, SOX12, NACC1, FAM135B, HLF, CBX5, NIBAN1, TMEM135, VCPIP1, ZNF704, UBE2H, STARD13, ARFGEF3, LPP, SLC7A11, C1orf21, KCNN3, AKT2,
MBNL3, GNG12, ALX4, CALM1, PCGF5, RORA, CHIC1, USP46, SMAD4, TYW5, THRB, INTS6, BMF, RIMS3, PTGR3, RPS6KL1, BRWD3, PCARE, SAP30L, STX17, STXBP5L, ZNF148, CUX1, SLC6A17, ILDR2,
SC5D, GATC, SLC1A2, PAQR5, RNF169, KY, SH3PXD2A, IRAG1, GJC1, AFG2A, KPNA1, DCX, INKA2, ZFHX3, KLHL24, SLC6A6, TLCD2, ZNF507, SRGAP3, ENTPD7

Set: hsa-miR-511
microRNA 511. microRNAs (miRNAs) are short (20-24 nt) non-coding RNAs that are involved in post-transcriptional regulation of gene expression in multicellular organisms by affecting both the stability and translation of mRNAs. miRNAs are transcribed by RNA polymerase II as part of capped and polyadenylated primary transcripts (pri-miRNAs) that can be either protein-coding or non-coding. The primary transcript is cleaved by the Drosha ribonuclease III enzyme to produce an approximately 70-nt stem-loop precursor miRNA (pre-miRNA), which is further cleaved by the cytoplasmic Dicer ribonuclease to generate the mature miRNA and antisense miRNA star (miRNA*) products. The mature miRNA is incorporated into a RNA-induced silencing complex (RISC), which recognizes target mRNAs through imperfect base pairing with the miRNA and most commonly results in translational inhibition or destabilization of the target mRNA. The RefSeq represents the predicted microRNA stem-loop. [provided by RefSeq, Sep 2009] (NCBI Entrez Gene Database, 574445)
Link: http://www.targetscan.org/cgi-bin/targetscan/vert_70/targetscan.cgi?mirg=hsa-miR-511
